Organism: Homo sapiens
Source: UniBind robust binding sites (part 7 of 14)
Method: ChIP-seq peaks with a well-placed motif match, within 1000 bases of a transcription start site; from most of the collection's experiments

Genes with a site, most supported first, continued:
ALS2, ENSG00000227432, AL121582.1, CST3, OSER1, OSER1-DT, WFDC12, RGS19, C21orf91, AP000282.1, UBE2G2, ENSG00000236519, ANKRD62P1, MIR3200, APOBEC3B, MIEF1, PPARA, GOLGA4, GMPPB, DENND6A, DENND6A-DT, ARL6IP5, ABCF2P1, COX17, GSK3B-DT,
AMOTL2, RASA2, MIR5588, ENSG00000231770, FGFR3, HTT, RNU6-1187P, HPF1, CENPU, AGGF1, ENSG00000285000, ANKRD34B, RBM27, RBM27-POU4F3, FBXO38, ENSG00000247199, SAP30L-AS1, PAK1IP1, C6orf52, AL022724.3, LOC100131289, ENSG00000272273, TTBK1, C6orf141, SENP6,
RRAGD, SFT2D1, LOC100289495, ZMIZ2, BET1, ZNF655, ENSG00000272647, RPSAP46, RN7SKP277, ENSG00000290319, NDUFB10P2, TM2D2, SPIDR, CHCHD7, PLAG1, ENSG00000288041, RAB2A, RPL17P31, RDH10-AS1, CPNE3, ENSG00000275980, AL353743.2, KIF27P2, GOLM1, CT70,
GLE1, ENSG00000289122, PLP2, ENSG00000235382, ENSG00000289864, PLCH2, VAMP3, RNU6-771P, PNRC2, BSDC1, AZIN2, ST3GAL3, AKR1A1, NFIA, AC092805.1, WDR47, EFNA3, PEX19, NUF2, RGS5, LOC127814295, LAD1, MIA3, KCNK1, LGALS8-AS1,
ENSG00000226808, AL133215.1, ENSG00000289744, LOC102724351, WDR11, WDR11-DT, MOB2, TNNI2, MRPL23, FHIP1B, TEAD1, LMO2, EMSY, MTMR2, RAB39A, GSEC, COPS7A, ENSG00000288814, TSPAN11, LARP4, ENSG00000257342, SCYL2, DEPDC4, TBX5, CCDC62,
CRYL1, AL137060.3, OSGEP, APEX1, ENSG00000259132, RN7SKP99, PALS1, SLC8A3, DNAL1, LINC02325, AL355836.2, COA8, TMEM121, FMN1, ENSG00000261559, ENSG00000244879, UBE2Q2P11, ENSG00000259774, TICRR, LRRC28, LINC02348, MIR5587, LMF1, CEROX1, SYNGR3,
AC092117.1, MPV17L, ENSG00000261130, ENSG00000259874, MTHFSD, FLJ30679, ANKRD11-AS2, TMEM220, ENSG00000285220, ADAP2, AC005899.8, ACLY, AC099811.5, RAMP2, RAMP2-AS1, CD79B, ZNF750, TYMS, AP001178.1, ARK2C, AC068473.5, AZU1, ARHGEF18, ENSG00000267852, ZNF426,
ZNF426-DT, FBXL12, SHFL, ENSG00000167807, FDX2, ENSG00000064489, RFXANK, BORCS8, MTDHP3, UBA2, LOC124904695, ZNF574, SLC8A2, SELENOW, CLDND2, ZNF813, ZNF671, ZNF324, NRBP1, ENSG00000277764, ENSG00000228721, VWC2L, ENSG00000219159, UICLM, SIGLEC1,
RPS10P2, XKR7, RNA5SP482, EPB41L1, ENSG00000232406, UBE2C, AL162458.1, DDX27, LINC01742, NRIP1, UMODL1, SSR4P1, COL6A1, BID, SEZ6L, MAPK12, ENSG00000229217, CMTM6, FBXL2, LOC124909362, GOLGA4-AS1, CCDC12, STAB1, SLMAP, HCLS1,
MBD4, IFT122, ENSG00000289885, LINC01100, IFT80, YEATS2, DVL3, EIF4G1, MCF2L2P1, SLBP, SH3BP2, RAF1P1, PROM1, NSUN7, IL15, GALNTL6, IRX4, ZNF622, ENSG00000289112, NDUFAF2, ENSG00000287447, C5orf24, APBB3, SLC35A4, MIR6831,
PCDHGB3, DOCK2, ID4, H3C7, BTN1A1, UQCC2, ENSG00000230845, FAM135A-AS1, HMGN3-AS1, NT5E, ORC3, RARS2, PM20D2, PM20D2-AS1, FOXO3, SYNE1, PRR18, FBXL18, AC091705.1, ENSG00000225264, DPY19L2P3, SCRN1, ENSG00000287588, HILPDA, HILPDA-AS1,
ENSG00000273184, LGI3, ENSG00000253884, ENSG00000255166, ENSG00000253821, SDCBP, EYA1, LOC124902026, LINC02055, LYNX1, OPLAH, ARID3C, ZNG1E, VPS13A, VPS13A-AS1, LINC02834, LOC112268032, MIR1302-8, ENG, ENSG00000288873, PRPS2, CD99L2, IKBKG, GAB3, TCEA3,
AL031432.1, MTFR1L, AL020996.1, PPP1R8, ENSG00000286433, ZMYM6, ENSG00000271741, AL031289.1, RPL23AP85, AC099786.3, ENSG00000229486, PSMA5, MAN1A2, MIR4257, ARHGEF11, SCYL3, RC3H1, RC3H1-DT, ENSG00000236021, ASPM, ENSG00000288934, ENSG00000284237, ENSG00000282718, MRPL55, AL356157.3,
ENSG00000223993, LOC101929662, ENSG00000105988, PDZD7, SLK, ADRB1, LOC101927692, OR51F3P, APBB1, ENSG00000254966, AC103974.2, MALAT1, ENSG00000255369, TSPAN9, VAMP1, SPRYD3, HOXC4, ACKR5, SHMT2, AC137834.2, KRT19P2, MIR492, ACTR6, ASCL4, ENSG00000257359,
MAP1LC3B2, ENSG00000178882, DHX37, SFSWAP, N4BP2L1, AC001226.1, IPO5, ZFYVE1, AK7, BAG5, ENSG00000256500, GABRB3, MIR4513, NTRK3, FURIN, TEDC2, ENSG00000260874, FLYWCH2, METTL22, ENSG00000261227, ENSG00000280152, IRF8, PFN1, SNORD118, PHF12,
MIR4733, LOC124904138, FZD2, AC027801.3, LUC7L3, ENSG00000267653, AC100786.2, UBALD2, ENSG00000263063, ENSG00000176912, EPB41L3, MIR4317, AP005271.1, DOT1L, MYDGF, PRR36, ADGRE3, ZNF333, ENSG00000267241, USE1, ENSG00000269837, ENSG00000289115, ZNF526, AC074212.1, KLK6,
ZNF324B, ENSG00000232057, AC079148.2, GTF3C2, GTF3C2-AS2, CRIPT, ENSG00000202344, ENSG00000272180, LGALSL, REEP1, RMND5A, RNF103-CHMP3, ARL5A, KCNJ3, HOXD8, ZC3H15, ZSWIM2, NDUFS1, EEF1B2, AC093382.1, DES, AC124861.1, SOX12, ENSG00000234282, IDH3B,
ENSG00000228293, PCED1A, VPS16, SNORA71E, ACTR5, PLCG1, PLCG1-AS1, IFNAR1, ENSG00000289238, AF129408.1, DGCR6L, AC007663.3, SF3A1, CCDC157, RBFOX2, L3MBTL2, TSPO, PNPLA5, RPL15, H3P11, KLHL18, APEH, RBM6, ENSG00000244144, GSK3B,
ENSG00000289641, ENSG00000290035, FAM86HP, RAB6B, FAIM, U2SURP, U2SURP-AS1, AC104472.1, TRIM59, TRIM59-IFT80, ETV5, MSANTD1, AC095057.2, MTHFD2L, AC093677.2, MIR4453HG, MIR4453, FSTL5, UFSP2, ENSG00000271307, ZFR, RPS10P12, LINC02105, ERCC8, BDP1,
AC108482.1, ENSG00000248794, SLC4A9, TMCO6, TRIM41, ENSG00000230438, HIVEP1, KRT18P38, TDP2, ACOT13, H4C1, ZNF165, AL121944.1, DDR1, ILRUN, ILRUN-AS1, GLO1, PEX39, MAD2L1BP, HYMAI, AKAP12, LINC02901, LINC03014, LINC03015, JAZF1,
ENSG00000272693, TPST1, DOCK4, SMO, ZNF395, POLB, ENSG00000253702, ZNF252P-AS1, ZNF252P, LINC02851, SH3GL2, OR13J1, ZBTB5, TRMT10B, CEP78, ENSG00000289440, NIPSNAP3A, PRRX2, CDKL5, BEX3, G6PD, CCNL2, MRPL20-AS1, ICMT-DT, LUZP1,
PITHD1, TCEANC2, LRRC53, AC092807.1, SLC35A3, AC118553.1, ENSG00000283761, IGSF3, PEAR1, PPP1R15B, TGFB2, ENSG00000232480, ENSG00000289305, LINC02623, DNAJC12, HERC4, TSPAN15, TLX1, TLX1NB, NEURL1, AL391425.1, PNPLA2, TMEM9B, ENSG00000254860, RNU2-2,
PLAAT4, RCE1, IGHMBP2, MRPL21, PGM2L1, EMSY-DT, DDIAS, ANKRD42-DT, ZPR1, BLID, DDX25, FOXRED1, SRPRA, LINC02743, RIMKLB, YBX3, SPX, AC019209.3, TROAP, LINC01479, USP30, ZMYM5, SACS, ENSG00000279499, KATNAL1,
ZAR1L, LRCH1, DNAJC3-DT, DNAJC3, LOC100422528, SSBP3P5, EGLN3, CFL2, LRFN5, GPR137C, PSMA3, LINC02274, NEK9, AL049780.2, SLC24A4, MAPDA, LCMT2, BLOC1S6, UNC13C, CIAO2A, MEGF11, SKOR1-AS1, NR2F2, LINS1, ASB7,
SRRM2, DNAJA3, MIR4718, PALB2, DCTN5, ENSG00000205534, AC009133.3, AC009088.3, MT1X, ENSG00000259827, AC040169.3, ENSG00000261471, USP10, RPL13, ENSG00000200084, VPS53, OR3A2, PHF23, VAMP2, HS3ST3A1, AC015917.2, TADA2A, LRRC3C, AC090844.2, KRT17,
ENSG00000291175, PSMD12, HID1, SEH1L, SKOR2, RANBP3, RANBP3-DT, ENSG00000267490, LOC124904643, ZNF253, ZNF790-AS1, ZNF585B, BCL3, TMEM160, SYNGR4, TSKS, C19orf48P, AC011483.1, ZNF160, ZFP28, ZFP28-DT, ENSG00000244310, SLC66A3, ITSN2, ASXL2,
IFT172, TMEM178A, LRPPRC, ENSG00000223935, MIR4434, GFPT1, CCDC74B, BAZ2B, BAZ2B-AS1, CERS6, SSB, PMS1, ORMDL1, SGPP2, CUL3, RNF24, NKILA, TAF4, ENSG00000125514, LIME1, DYRK1A, TFF1, GUSBP11, ENSG00000290440, APOBEC3F,
SEPTIN3, NUP50, NUP50-DT, ENSG00000223791, OXSR1, ENSG00000288717, ENSG00000236409, ZNF589, MCM2, RYK, ENSG00000289865, TBC1D19, RFC1, ATP10D, ENSG00000286294, EPHA5, EPHA5-AS1, ARHGAP24, PAPSS1, LOC101927259, CFAP96, MED10, ENSG00000287031, SV2C, ENSG00000272523,
ENSG00000289260, SNCAIP, NPY6R, C5orf58, MGAT4B, TXNDC5, RN7SL332P, FKBPL, ADCY10P1, AL031778.1, PRR11P1, MRAP2, SLC16A10, TXLNB, STXBP5-AS1, LOC101928868, MIR339, ENSG00000237004, ZNF277, DGKI, ENSG00000289438, MNX1-AS2, FAM86B3P, EBF2, AC009812.1,
LRP12, ZFPM2, DNAI1, TLE4, AL133477.2, TXN, BMX, SYAP1, EIF1AX, SPIN2A, ICMT, SLC45A1, FAM43B, CLSPN, MRPS15, RIMKLA, AL592166.1, SNORD55, MAST2, ZYG11B, ZNF326, CEPT1, DRAM2, LINC02884, LOC124904613,
NBPF19, SEMA6C, ENSG00000289288, LYSMD1, ENSG00000163156, TSTD1, ENSG00000270149, TDRD5, BTG2, BTG2-DT, ENSG00000236035, AL356310.1, ENSG00000227953, PITRM1, ENSG00000279631, ENSG00000289412, PRKG1, ENSG00000235316, ENSG00000288526, FRAT2, ENSG00000225850, MORN4, OLMALINC, ENSG00000289301, PAX2,
ENO4, EDRF1, EDRF1-DT, AL158835.2, ECHS1, PHLDA2, TSG101, ENSG00000289499, AC068205.2, AC018716.1, SART1, TCIRG1, ANAPC15, RPL15P16, ENSG00000236908, AC006063.4, CLSTN3, LDHB, ENSG00000285854, OR8S1, HOXC13, TIMELESS, IRAK3, SLC35E3, ZDHHC17,
ENSG00000236349, FOXN4, WSB2, STARD13, ENSG00000229249, DCUN1D2, G2E3, CDKL1, AL359397.1, ARID4A, ACOT6, PGF, MLH3, PPP1R13B, PPP1R13B-DT, NSMCE3, ENTREP2, AC023906.2, GRAMD2A, ENSG00000291296, LUC7L, SPSB3, GLIS2-AS1, ENSG00000279583, KIF22,
AARS1, ENSG00000240338, LOC100506281, SPIRE2, CLUH, ENSG00000263620, SARM1, SLC46A1, MIR193A, AC003101.2, AARSD1, HOXB3, INTS2, HGS, ARL16, HEXD, OGFOD3, ZBTB14, MAPK4, KLF16, ZNF414, YJU2B, C19orf44, CALR3, UBA52,
NUDT19, ENSG00000267475, ZNF565, ECH1, LRFN1, LGALS17A, CYTH2, LOC105372430, ZNF649, LENG1, AC010525.1, ZNF776, MBOAT2, OSR1, POMC, BABAM2, RBKS, AC009301.1, SLC30A6, SLC30A6-DT, STON1, ENSG00000235495, LOC102724482, IL1RN, PLAC9P1,
AC061961.1, IFT70A, AGAP1-IT1, NOP56, MIR1292, TOX2, SNX21, RN7SL170P, AL354836.1, ENSG00000225978, HAR1B, ENSG00000274915, ADAMTS5, CBR3, CSTB, LARGE1, CAMK1, EMC3, ENSG00000291224, ZNF501, CCDC66, PTPRG, PLCXD2, GOLGB1, ENSG00000288868,
CNBP, LOC105374101, RNA5SP140, HMGN1P10, ZMAT3, SENP2, ENSG00000223812, DLG1, DLG1-AS1, SDHAP4, UCHL1, UCHL1-DT, H2AZ1, ENSG00000245322, GSTCD, INTS12, ZDHHC11B, LOC124906471, CMBL, CCT6P2, CERT1, POLK, CRHBP, AC108482.2, CDC42SE2,
SMAD5, SRA1, SYNPO, TUBB2B, TMEM14C, RNF144B, H2BC6, ENSG00000283064, C2, SCUBE3, DINOL, TTK, MMS22L, RPF2, ENSG00000234147, LATS1, LOC645967, RAET1E-AS1, ZFAND2A, ZFAND2A-DT, YAE1-DT, YAE1, SEPTIN7P2, ENSG00000291208, SNORA14A,
ENSG00000229413, ENSG00000243679, LINC03008, ENSG00000273234, MNX1, UBE3C, ENSG00000253181, ENSG00000253455, ANGPT1, ZHX2, LOC100310756, LINC01508, ENSG00000282897, AKNA, SLC2A6, MIR4669, TUBB4B, EHMT1, FBXO44, NPPB, MICOS10, TMEM50A, C1orf122, RIMS3, DMAP1,
RPS8, LINC02808, NEXN-AS1, BCL10, ENSG00000223653, ARHGAP29-AS1, CIMAP3, BCAN, ENSG00000226330, AC092803.4, RNU4-57P, CDC123, NUDT5, NSUN6, CDHR1, CH25H, GPAM, GPR26, MIR7847, OR51I1, FIBIN, SLC1A2, SLC1A2-AS2, TRIM44, ASRGL1,
AP003306.2, EEF1G, ENSG00000289562, POLR2G, ENSG00000289908, LTO1, FOLR3, MPZL3, AP002762.3, RPUSD4, SIRAL1, NECAP1, ENSG00000279865, CBX5, PDE1B, ENSG00000257994, PPP1CC, TBX5-AS1, IFT88, LOC105370103, BRCA2, UFM1, LINC00571, ENSG00000203441, SLC9D1,
CDC16, CARMIL3, AL133304.3, DORIP1, ENSG00000258633, ENSG00000259157, ENSG00000258964, DCAF4, CPSF2, NDUFB1, BCL11B, SNORD115-24, ETFA, MEX3B, PGAP6, ENSG00000277142, PIGQ, RPUSD1, CHTF18, NUBP2, AC005606.2, ZNF597, CORO7-PAM16, CORO7, U95743.1,
PLA2G10BP, AQP8, ENSG00000285775, MMP2, CIAO2B, CES2, RFWD3, TMPOP2, MBTD1, DHX40, ENSG00000265342, TSPAN10, AC145207.1, RAB40B, ENSG00000289945, TAF4B, RFX2-AS1, AC136469.1, ENSG00000286098, GADD45GIP1, SLC35E1, LOC105372295, RN7SL789P, LSM14A, PDCD2L,
LMTK3, ZNF528, ENSG00000290023, ENSG00000235009, STON1-GTF2A1L, ENSG00000289065, RETSAT, ELMOD3, RNU2-63P, LOC105374852, ZNF514, SLC67A2, TMEM182, NPHP1, TMEM87B, AC093675.1, STEAP3, LINC02631, AC092620.2, AC009495.3, SLC39A10, NBEAL1, LINC01802, RPE, RHBDD1,
ENSG00000290086, ITPA, ENSG00000289494, ATRN, MROH8, TNNC2, FNDC11, LCA5L, SH3BGR, RSPH1, RSPH1-DT, ENSG00000283023, AL031590.1, RBX1, MCAT, LHFPL4, FBLN2, ENSG00000164053, AC134772.1, CPOX, FAM43A, ADD1, SDAD1, HMGB2, ENSG00000279908,
ENSG00000280449, ROPN1L, RNF180, ENSG00000248127, SLC25A46, ENSG00000249494, ENSG00000250409, ENSG00000253852, MYOZ3, ENSG00000250309, ENSG00000271727, NRN1, MRS2, DAXX, KCTD20, PXT1, PI16, YIPF3, SH3BGRL2, LINC02526, AMD1, FBXO5, AL080276.2, MICALL2, CBX3,
HOXA1, ANLN, URGCP, URGCP-MRPS24, HUS1, ENSG00000287011, ENSG00000273270, SLC35B4, GHET1, RNF32-DT, ENSG00000243479, NKX2-6, AC012574.1, SUMO2P16, ASPH, MIR4470, ENSG00000285971, LAPTM4B, RIMS2, AP006547.1, PSCA, HACD4, RNA5SP280, DNAJA1, FBXO10,
ENSG00000225345, ENSG00000290907, ENSG00000267559, SYK, IPPK, ANP32B, TTF1, RPS6KA3, PRDX4, ACOT9, XK, USP9X, DACH2, TCEAL8, ELF4, ZIC3, AL500522.1, ENSG00000230068, STX12, TEKT2, DYNLT4, EFCAB14, TM2D1, CTH, ARHGAP29,
VAV3-AS1, TTF2, CD101-AS1, RNVU1-4, RNVU1-15, FCRL1, LRRN2, VASH2, CEP170, OR6R1P, AKR1C4, AL365356.1, AL158211.3, ENSG00000233313, LOC105378473, SEC23IP, EBF3, LRRC27, PGGHG, AC137894.3, OR51S1, RASSF10, KIF18A, MPPED2, LINC02722,
TTC17, AC087276.2, FAM86C1P, ENSG00000291186, AP001372.1, EED, ENSG00000288789, POU2AF3, NCAPD3, VPS26B, AC006205.1, ADIPOR2, DHH, HNRNPA1, ENSG00000289154, ARHGAP9, GNS, ENSG00000288591, MYRFL, DDX54, RITA1, AC140118.1, LINC00442, CDX2, MEDAG,
COG3, RCBTB2, AL157813.1, ENSG00000289900, RCBTB1, SOX21, DZIP1, IRS2, METTL3, TM9SF1, ENSG00000288820, PSMA6, SLC25A21, SLC25A21-AS1, LGALS3, ATG14, ENSG00000276919, SNRPN, LINC02249, RTF1, UBR1, ENSG00000243404, SKOR1, LOC390614, HOMER2,
AGBL1, ZNF710, IDH2, PRC1-AS1, TBL3, ENSG00000277602, ZNF205, ALG1, CD19, ENSG00000260688, ENSG00000260186, CNOT1, MATCAP1, FCSK, AC116667.2, PSMD7, PSMD7-DT, ZNF469, MYO1C, METTL16, NAA38, AC087501.2, SHISA6, AC005548.1, MIR1180,
ENSG00000230607, LOC101927093, SOCS7, ENSG00000291165, VAT1, KAT7, AC015813.4, AMZ2P1, FDXR, COLEC12, ENSG00000266522, LOC105372068, ACAA2, ENSG00000267322, DIRAS1, CACTIN, MICOS13, TUBB4A, ZNF85, CHST8, ZNF30, ENSG00000270876, PCAT19, MAMSTR, ZNF613,
ZNF702P, ZSCAN5A, PSME4, DGUOK, LRRTM1, ENSG00000290085, CLASP1, NIFK-AS1, IFT70B, NRP2, ATG9A, ANKZF1, SP140, LINC03100, ENSG00000291147, ENSG00000289373, ACOT8, ZSWIM3, SLC13A3, MIR3195, VPS26C, AP001412.1, SMARCB1, LRRC75B, ENSG00000251322,
ITPR1, ITPR1-DT, CPNE9, IL17RC, ENSG00000288550, ZNF445, RHOA, TCTA, RBM5, ENSG00000174840, AC092418.2, LINC00506, ZNF654, EAF2, IQCB1, HLTF-AS1, HLTF, SSR3, B3GALNT1, LINC02026, PAK2, DRC9, LMLN, OCIAD1, CWH43,
FGF5, ABRAXAS1, ENSG00000246560, NEUROG2, SAP30, PDLIM3, ENSG00000250600, MTMR12, ENSG00000251235, BHMT, RIOK2, AC008883.3, SOWAHA, SIL1, PCDHGB2, MFAP3, FAM114A2, EBF1, PBX2, HLA-DRB6, VPS52, RPS18, TJAP1, GTPBP2, CCDC162P,
ENSG00000273997, DCPH1, HSPE1P26, AL603783.1, PRKAR1B-AS2, SCIN, HNRNPA2B1, BLVRA, OGDH, ZNF138, OR2A2, ZBTB10, LINC00861, LOC124900268, ENSG00000214121, ERP44, INVS, ZNF189, MRPL50, FKBP15, SLC31A1, LOC101928797, CDK5RAP2, C9orf50, BARHL1,
DBH-AS1, ENSG00000278130, CDX4, MMEL1-AS1, CLSTN1, HSPG2, TEX46, KDM1A, AL020997.2, COL16A1, KPNA6, STK40, ZC3H12A, LITATS1, GNL2, AL513220.1, RHBDL2, ENSG00000213172, GPBP1L1, CLCC1, GNAI3, ENSG00000290117, ENSG00000274265, ENSG00000289614, NUP210L,
DNM3, AL355482.1, ARL8A, ENSG00000236911, PLXNA2, ENSG00000203706, NENF, RAB4A, RAB4A-AS1, NUP133, ENSG00000223635, LINC01132, RGS7, LOC124904601, MTPAP, ZNF32, SAR1A, NOLC1, FBXL15, ENSG00000289568, GALNT18-AS1, LINC02685, AMBRA1, BAD, PPP2R5B,
ENSG00000289343, KRTAP5-8, LAMTOR1, PCF11, ENSG00000288809, AP005436.3, DLAT, ENSG00000236437, ENSG00000149557, TNFRSF1A, NOP2, AC125494.3, LINC00612, A2M-AS1, AEBP2, SOX5, TMEM117, HOXC13-AS, MYL6B, KITLG, LOC105369885, AC138123.1, ENSG00000277715, MAPKAPK5, MAPKAPK5-AS1,
ENSG00000292259, SOX21-AS1, PTCD2P1, KLHDC1, SMOC1, SIPA1L1, ZC2HC1C, ENSG00000273259, AL049836.1, TIPE3, CGNL1, POLR2M, HERC1, MAP2K5, RASGRF1, ARNT2, ARNT2-DT, MESD, EFL1, SAXO2, AKAP13, MIR7706, ENSG00000258971, ENSG00000259341, NHLRC4,
PDPK1, PRSS27, ENSG00000289222, HCFC1R1, THOC6, ZNF200, ENSG00000275515, AC074050.2, CLUHP3, ZFP90, GAN, ENSG00000289067, YWHAE, GPS2, MPRIP, ENSG00000264031, RHBDL3, LINC03057, PHB1, SMG8, FTSJ3, PRR29, MIR3678, BIRC5, AC106037.3,
RIOK3, AC012572.1, MISP, LINGO3, SH2D3A, MCOLN1, ZNF507, LRP3, WTIP, ZNF302, ENSG00000279329, AC092295.1, ZNF260, WDR87BP, ARHGEF1, ZNF836, ENSG00000267827, AC010320.1, ZNF528-AS1, ENSG00000269082, PRPF31, LILRA2, ENSG00000267265, WDR35, WDR35-DT,
RNA5SP88, PPP1CB, LOC100505774, VPS54, C2orf42, ST6GAL2, OLA1, PGAP1, SCLY, LOC102606466, RBBP9, ENSG00000227195, CHMP4B, ZNF341-AS1, PHF20, NELFCD, ENSG00000285091, TCFL5, DSCR9, AP001437.2, PCSEAT, MIR1306, MYO18B, MIR6069, LL22NC01-81G9.3,
SAMM50, ENSG00000224318, EDEM1, AC026202.3, AC011816.2, CTDSPL, ENSG00000290318, IFRD2, PCBP4, DNAH12, PDHB, SLC25A26, CBLB, ENSG00000288848, ENSG00000242242, NECTIN3, TIMMDC1, ENSG00000272662, UROC1, TM4SF1, TM4SF1-AS1, NMD3, RNU4-38P, LINC03184, ENSG00000288940,
PAQR3, ENSG00000249307, ENSG00000288913, ENSG00000288728, RN7SKP73, AC022447.7, SKP2, LMBRD2, RPL37, CHD1, LOC100289230, ENSG00000287054, RPS10P11, THOC3, ENSG00000280161, DSP-AS1, ENSG00000217805, H4C13, ENSG00000256851, MAPK14, ZFAND3, PEX6, CD2AP, ENSG00000270761, TUBB3P1,
CCNC, ENSG00000280135, UTRN, ULBP1, TTYH3, AC007128.2, RAPGEF5, AOAH-IT1, AC007349.1, TMED4, AC004938.2, AC004854.2, PURB, ENSG00000289108, CT66, AGFG2, DUS4L, DUS4L-BCAP29, FASTK, SMARCD3, FBXO25, TNKS, HTRA4, TCF24, ELOC,
ENSG00000253582, PHF20L1, MIR661, ZNF16, DOCK8, DOCK8-AS1, PGM5, LOC101927234, GNA14, GNAQ, TLE1, WNK2, PTGES2-DT, ENSG00000234705, ARRDC1-AS1, CD99, FAM9B, GEMIN8, PDHA1, SYP, ZXDA, AR, PRDM16-DT, TARDBP, PLOD1,
CAPZB, C1QB, MYCL-AS1, ZFP69B, ZFP69B-DT, RAB3B, MIR4781, MIR4794, ENSG00000229294, LHX8, SLC30A7, AC243547.2, TDRD10, SHE, LOC105372906, MAP10, DIP2C, CACNB2, PDSS1, SELENOOLP, ENSG00000279212, CHST3, EIF3A, ENSG00000289126, HTRA1,
ENSG00000285955, CAT, COMMD9, OR4C5, PAAF1, COA4, AP001085.1, SERPINH1, CEP295, TTC12, TTC12-DT, ARCN1, C2CD2L, LOC403312, LRRC23, SLC2A13, ZNF641, AC090115.1, MIR618, CEP83, CEP83-DT, MIR5700, AC078916.1, AC138466.1, GOLGA3,
MPHOSPH8, GPR12, NEK3, PCDH17, DIAPH3, ARGLU1, ENSG00000272274, RNU6-1138P, OTX2, SIX4, ENSG00000186369, AL390816.2, SYNDIG1L, AHSA1, VIPAS39, VRK1, ENSG00000258959, MIR4309, IVD, SLC28A2, PLEKHO2, ENSG00000249240, DENND4A, MAP2K5-DT, HEXA,
HEXA-AS1, ENSG00000260729, ENSG00000280309, TSPAN3, ENSG00000259642, ENSG00000235370, UBE2Q2P12, LOC102724135, ENSG00000259685, UNKL-AS1, IFT140, CRAMP1, AMDHD2, NUBP1, ENSG00000289073, CDR2, CDR2-DT, GGA2, PRKCB, ENSG00000280160, MTSS2, GINS2, ZCCHC14, ZNF778, RPA1,
SMYD4, AC005696.1, ENSG00000263312, NUP88, RPAIN, MED31, C17orf100, CHD3, COX10, COX10-DT, ENSG00000230647, AC104024.4, SLC5A10, LOC100421028, CNTD1, COA3, GJC1, KIF2B, MRPS23, ENSG00000279713, AC111182.2, ENSG00000279339, CEP131, AC025278.1, MRPL4,
GCDH, KLHL26, ZNF708, SCGB2B2, GRAMD1A, FAM187B, TMEM147, TMEM147-AS1, ARHGAP33, AC022144.1, SNRPA, KLK15, ENSG00000242272, EIF2AK2, RPS27A, CLHC1, BUB1, LOC105373554, ENSG00000231550, WDR75, ENSG00000288866, STK11IP, SYNDIG1, TPX2, ENSG00000289492,
BPIFB1, AL109614.1, SDC4, PREX1, STAU1, TFAP2C, RBM38, ENSG00000218018, RBM11, AL844908.1, SHISA8, WBP2NL, ARFGAP3, AC018495.1, CAND2, TEX264, LOC124906237, CEP97, CHST13, RBP1, AC092944.1, GNB4, RNF168, LRPAP1, NCAPG,
DCAF16, SGCB, ODAPH, SOWAHB, ABCG2, SLC9B1, LINC02465, SAP30-DT, ICE1-DT, ICE1, AC091946.1, NLN, SGTB, AC123595.1, AC123595.2, NR2F1, RGMB-AS1, ZCCHC10, ANKHD1, ANKHD1-EIF4EBP3, PCDHGB4, FAXDC2, GEMIN5, TFAP2A-AS2, TMEM14B,
TMEM14B-DT, ENSG00000272162, NEDD9, PAIP1P1, TRIM26, FLOT1, PRRC2A, ENSG00000289375, ZFAND3-DT, DAAM2-AS1, USP49, MDN1, ARMC2, AL360169.2, EZR-AS1, IQCE, MINDY4, EEPD1, NPTX2, ENSG00000288889, ARPC1B, SMIM30, ENSG00000289630, ENSG00000242588, NRF1,
AC078846.1, MKRN1, EPHX2, BPNT2, CA8, PKIA, TRPS1, AC090193.1, C8orf33, AL354694.1, TUSC1, C9orf72, ISCA1, ECPAS, TTLL11, TBC1D13, NUP214, GTF3C5, LOC105376306, PPP2R3B, AL732314.6, RBBP7, ARMCX5, ACSL4, ENSG00000289365,
GRIA3, ENSG00000237728, LINC01784, ENSG00000283234, WDTC1, THEMIS2, FABP3, AGO3, SNIP1, EBNA1BP2, CFAP57, MIR6733, BEND5, SHISAL2A, CZIB, CZIB-DT, FGGY, ZNF644, MYBPHL, ARNT, ENSG00000226967, ZNF648, PLA2G4A, MDM4, LYST,
RSU1, LOC105376435, COMMD3, COMMD3-BMI1, ENSG00000226386, NEUROG3, LOC101929021, AL133481.1, LOXL4, SHTN1, ENSG00000232903, LINC01168, TPP1, DENND5A, WEE1, ENSG00000254670, EHF, MIR6748, STX5, MRPL48, ARHGAP42, ARHGAP42-AS1, TBCEL, ENSG00000257954, GLS2,
ENSG00000285528, PIP4K2C, ATP23, C12orf56, NEDD1, GLT1D1, ZDHHC20, ENSG00000176124, TEX30, UPF3A, NIN, RPS26P48, CHGA, RAP2CP1, XRCC3, SPRED1, C15orf62, TMEM87A, GANC, RNA5SP395, SPPL2A, AC007950.2, PARP6, FAH, AC023034.1,
AC090907.3, RNPS1, ENSG00000260778, TEDC2-AS1, OR1F1, ENSG00000261419, ENSG00000103472, ENSG00000284671, NQO1, NQO1-DT, AC092275.1, CXCL16, PSMB6, SCARNA21, ZNF624, AC098850.2, TMEM132E, TMEM132E-DT, NT5C3B, COASY, AC040934.1, ENSG00000244649, AC021491.3, TOB1, HLF,
RNFT1, RNFT1-DT, CA4, DDX5, WIPI1, ANAPC11, ALYREF, ME2, DOHH, CD70, DNMT1, LOC100289333, AC008738.5, ZFP82, AC005625.1, DACT3, ZNF766, AC010327.5, AC010327.7, RPL28, CGREF1, CLIP4, LINC01914, TMEM17, MCEE,
MPHOSPH10, ANKRD36B, NIFK, KLF2P4, PLA2R1, STAT4, CLK1, ARMC9, NGEF, LINC02610, AC012485.1, SNAP25, TASP1, POLR3F, SNTA1, PIGT, RAB22A, MIR1257, AP000477.1, RNA5SP490, CRYZL1, SIM2, ENSG00000230061, C21orf58, CU104787.1,
CDC42EP1, ANKRD54, TRABD-AS1, CCDC51, TMA7, TMEM115, ALAS1, TKT, DCBLD2, AC091212.1, ANAPC13, CEP63, ENSG00000288700, TTC14, TTC14-DT, SPATA18, CHIC2, GAR1, GAR1-DT, FGF2, ENSG00000288785, PTGER4, ENSG00000289540, ENSG00000248668, MSH3,
DHFR, AC026726.1, SLCO6A1, LINC02202, AC134043.2, SLU7, GCNT2, GMNN, ZSCAN12, C6orf47, SMAP1, SNORD50B, ENSG00000219553, LOC107986669, RNU7-143P, AC006478.1, ENSG00000239985, CCT6A3P, ENSG00000289015, GTF2IRD2, LOC105379321, LOC105379350, ENSG00000253346, LOC100420845, SNX31,
TMEM74, MTBP, MRPL13, HAS2, ENSG00000272384, ENSG00000289050, TIGD5, ZNF623, GNE, CNTNAP3C, TLE1-DT, TUT7, SPTLC1, SLC46A2, MIR455, LMX1B, SH2D3C, DIPK1B, ENSG00000273066, NDOR1, NLGN3, FMR1, FMR1-AS1, ENSG00000274086, ENSG00000063587,
RBP7, ENSG00000272078, CLCN6, EFHD2, LOC124903852, SDHB, MIGA1, RNA5SP21, RAP1A, LOC112268234, LIX1L, DCAF8, DCAF8-DT, KIAA1614, SHCBP1L, MROH3P, TMEM183A, SLC41A1, ENSG00000286619, ENSG00000271680, LINC00467, ENSG00000287033, CNIH4, CDC42BPA, RPL35P1,
SDCCAG8, ADARB2, AL353796.2, RNU6-1167P, ASAH2B, AL589794.2, ENSG00000183055, ABLIM1, AC023283.1, NKX1-2, ENSG00000224758, RRM1, HTATIP2, ENSG00000255550, POLA2, ENSG00000285816, AP000944.6, LRFN4, LINC02754, AP002761.2, CHRDL2, C11orf97, NDUFA9, KCNA1, AC005906.2,
SLC2A3, FIGNL2-DT, RNU4-20P, LTA4H, AC073575.2, MIR6762, AC009803.2, ZNF84, ZNF84-DT, SAP18, LOC124900339, ENSG00000236094, EXOSC8, LRRC63, RNF212B, NUBPL, ENSG00000257155, RNU6-8, PSMA3-AS1, ENSG00000259717, IGHD2-15, NPAP1, LOC105370791, ATP8B4, FEM1B,
ENSG00000260657, STOML1, NEIL1, ENSG00000275645, LOC105370906, SLC28A1, AC021422.1, ST8SIA2, AC120498.9, AC005736.2, ENSG00000288935, RRN3, ENSG00000260735, C16orf54, HIRIP3, CD2BP2, EDC4, CHTF8, CYB5D1, TMEM107, ENSG00000266824, ENSG00000223544, ASIC2, KPNB1, TTLL6,
XYLT2, UTP18, NOG, SSTR2, ENSG00000264860, FOXJ1, AC145207.6, ENSG00000288807, AC015878.2, AC011731.1, NARS1, FGF22, ARID3A, SPPL2B, ENSG00000267063, KDM4B, GIPC1, EPS15L1, SLC5A5, ENSG00000279617, AC005759.1, VSTM2B, VSTM2B-DT, ZNF780A, AC005614.1,
ENSG00000269749, BLVRB, EXOSC5, BCKDHA, MIR769, BICRA, C19orf73, ENSG00000268336, FPR1, FIZ1, CCDC106, EPN1, TPRG1LP1, LINC01946, THUMPD2, ENSG00000288707, OTX1, MDH1, WDPCP, RPL27P6, ENSG00000230525, ENSG00000291142, ITPRIPL1, MIR5696, DBI,
C2orf76, ARHGEF4, ENSG00000232555, FRZB, NEMP2, NEMP2-DT, HSPE1, HSPE1-MOB4, ENSG00000225421, RPL23AP36, WDFY1, ENSG00000286239, FAM124B, AC023787.1, SNAP25-AS1, AL050403.2, DZANK1, DUX4L37, MIR1289-1, NORAD, SRSF6, ENSG00000288000, LINC01275, BTG3-AS1, CCDC74BP1,
AIFM3, KREMEN1, CSNK1E, SELENOO, ENSG00000144455, AC022007.1, LAMB2, HEMK1, CACNA2D3, THOC7, MITF, ARL13B, NXPE3, ITGB5, RNA5SP139, ENSG00000145075, DGKG, EIF4A2, AC112907.3, AC106706.1, UBXN7, MIR922, TMEM129, SLC2A9-AS1, CDKL2,
NUP54, ENSG00000286074, CCNI, ENSG00000289496, RASGEF1B, CISD2, MGARP, TMA16, ENSG00000177822, ENSG00000180015, CCT5, ATPSCKMT, AC020980.1, SERINC5, ENSG00000288741, LVRN, SNCAIP-AS3, ENSG00000214743, SEC24A, TIFAB-AS1, YIPF5, HTR4, LINC01861, CLINT1, PTTG1,
LOC728554, ENSG00000250900, RACK1, SNORD95, ENSG00000216307, ENSG00000237716, DSP, BTN2A2, GTF2H4, ENSG00000288473, MCCD1, RPL15P4, ENSG00000204110, MRPL2, KLC4, LRRC73, DEFB114, KHDC3L, FBXL4, FAM162B, SMOC2, ENSG00000229358, AC005537.1, UPP1, ZSCAN25,
TRIP6, MIR6875, CCDC136, RNF14P4, WDR91, CHPF2, STC1, PNMA2, AC009630.4, NKX6-3, ZFAND1, DERL1, ZNF572, ELAVL2, PTENP1, PTENP1-AS, ENSG00000224825, PRPF4, NDUFA8, MORN5, RNU4-82P, TMEM203, SLC25A6, MAGEB6, LOC124905176,
ARMCX3, PLS3, ENSG00000279601, MECP2, UTY, TMSB4Y, ENSG00000290853, AJAP1, HTR6, DDOST, B4GALT2, MYSM1, IL12RB2, DPYD, SLC71A1, ENSG00000288826, AL137856.1, TXNIP, ENSG00000235988, SLC50A1, ASH1L-AS1, KHDC4, Z99943.1, ENSG00000250762, METTL13,
TOR3A, AC092803.1, IARS2, RNA5S6, NET1, NODAL, DPY19L2P5, ZNF518A, AC021037.1, FANK1, SYCE1, IFITM1, TRIM21, ENSG00000291144, AC091564.5, AKIP1, LDHA, LUZP2, ARL14EP, ARL14EP-DT, PRRG4, PEX16, STX5-DT, PACS1, ACTN3,
SSH3, NADSYN1, NPM1P50, GRM5, PUS3, CACNA2D4, TAPBPL, CD27-AS1, APOLD1, ITGB7, ORMDL2, SARNP, ENSG00000278400, NEMP1, AC010201.3, ELK3, RPL6, FBXW8, OGFOD2, ENSG00000256028, RPL21, ENSG00000234772, ENSG00000275294, ABHD13, HAUS4,
MIR4707, PSMB11, IPO4, AL136295.17, PNN, PNN-AS1, GNPNAT1, GNPNAT1-DT, DDHD1, DDHD1-DT, RPL13AP3, PPP2R5E, ENSG00000261242, ACOT1, IFT43, AC016526.4, ANGEL1, SEL1L, TRIP11, LINC00523, ZFYVE21, RNU6-684P, CYFIP1, DUT, DUT-AS1,
ENSG00000259370, ARID3B, COMMD4, ANKRD34C-AS1, AC015871.4, ARPIN, ARPIN-AP3S2, STUB1-DT, MMP25, ZSCAN10, C16orf90, NAGPA, ENSG00000261007, RSL1D1, ENSG00000263307, PKD1P6, AC126763.1, MIR3180-4, PPP4C, SMG1P5, SRCAP, SRCAP-AS1, ZNF629, ITFG1, MT2A,
CCL17, CFAP20, ENSG00000260927, NUTF2, SNTB2, DDX19A, GABARAPL2, ZC3H18, ENSG00000289151, MIR4722, ZMYND15, MIR6865, MIR6779, RARA-AS1, RUNDC3A, MEIOC, ENSG00000233483, CACNA1G, SCPEP1, SKA2, PRR11, APPBP2, ENSG00000259349, STRADA, AXIN2,
ENGASE, ZNF236-DT, SHC2, NFIC, ZNF266, ENSG00000287275, LOC124900430, ZNF833P, SLC1A6, GTPBP3, ENSG00000268983, PDCD5, ZNF570, ZNF569, ACP7, RSPH6A, PTGIR, AC008655.1, KLK8, TFPT, UBE2S, ZNF470, ZNF470-DT, PXDN, ALK,
XPO1, SUCLG1, ENSG00000289076, KANSL3, AC079447.1, C2orf15, TMEM163, ZEB2, ENSG00000226363, ENSG00000203435, ATIC, AC017104.6, DDRGK1, SLC4A11, ENSG00000289875, BCL2L1-AS1, MIR1-1, LINC01056, GET1-SH3BGR, CFAP410, PARP4P3, TXNRD2, NEFH, GTPBP1, SERHL,
RPS10P31, MIR3667HG, GNL3, PBRM1, GLT8D1, SPCS1, DCP1A, ENSG00000239831, ENSG00000242759, RABL3, GTF2E1, PDIA5, RPL7P16, ENSG00000214301, RNU7-47P, KCNAB1-AS2, AC084211.1, ENSG00000283390, MB21D2, DYNLT2B, TM4SF19-AS1, ENSG00000272741, AC099550.1, TAPT1, TAPT1-AS1,
SEPSECS, ENSG00000281501, RHOH, PDCL2, EREG, LAMTOR3, OSTC, ELL2P2, DCHS2, PPID, TLL1, ENSG00000286039, CDH10, ENSG00000229666, ENSG00000249085, TMEM171, CDO1, GRAMD2B, TCF7, DNAJC18, VTRNA1-1, ENSG00000292256, PDGFRB, TNIP1, NIFKP2,
AC008443.4, MIR4638, AL357054.4, LOC105374971, AL645941.3, HLA-DPB1, CCDC167, TRERF1, RPL7L1, PGM3, POU3F2, SIM1, AFG1L, LINC00222, HBS1L, LOC124901405, TCP1, PSMB1, LOC107986768, CCDC126, HECW1, LOC124901619, GCK, ENSG00000271586, MYO1G

Transcription factor: CTCF (CCCTC-binding factor)
